GO term: UMP kinase activity
Species: Pseudomonas aeruginosa PAO1
Database: Gene Ontology annotations
Description: Catalysis of the reaction: ATP + UMP = ADP + UDP.
Identifier: GO:0033862
Parent terms: is a nucleoside monophosphate kinase activity
Aspect: molecular function
Evidence codes: IBA biological aspect of ancestor; IEA electronic annotation

Genes annotated directly (1):
- pyrH (uridylate kinase): enables, IEA; IBA
